# NONHSAG036587

Organism: Homo sapiens
Source: miEAA, NPInter mature

microRNAs (15):
hsa-miR-129-5p, hsa-miR-204-3p, hsa-miR-211-3p, hsa-miR-214-5p, hsa-miR-221-3p, hsa-miR-25-3p, hsa-miR-326, hsa-miR-330-3p, hsa-miR-363-5p, hsa-miR-367-3p, hsa-miR-500b-5p, hsa-miR-670-5p, hsa-miR-758-3p, hsa-miR-92a-1-5p, hsa-miR-92b-3p
